Gene set: Clostridium; Difficile (Disorder)
Species: Homo sapiens
Database: Harmonizome dataset DisGeNET Gene-Disease Associations
Link: https://www.disgenet.org/browser/0/1/0/C1411966
Set type: disease
Association: gene-disease associations curated from genetic association studies
Measurement: genetic association by data aggregation from genome-wide association and other genetic association studies

Genes (105):
ACE ACOT8 ACTB AICDA ALB ATP7B AZI2 BRCA2 BRD4 CAP1 CCL2 CCR2 CD1D CD37 CD40LG CDC42 CELA3B CFB CRHR2 CRYL1 CSF2 CSH1 CSH2 CXCL8 DECR1
DEFA5 EGF ERCC8 EXOSC3 FANCD2 FOS FOSB FYN GAPDH GLUD1 GOLPH3 H6PD HACD1 HCCS HSD17B6 HSP90AA1 HSPA9 HSPD1 IFNG IL17D IL1B IL2 IL23A IL27 IL37
IL6 JUN JUNB JUND LAMC2 LBR LDLR LIF LNPEP LSR LYZ MAPKAPK2 MAX MCF2L2 MEFV MYDGF NAA25 NAP1L1 NAPSA NCKAP1 NHS NT5C2 NTS OPTC P2RY6
PER2 PHB2 PPIA PSEN1 RAC1 RHO RIDA S100A10 SERPINB6 SLC26A3 SLC9A6 SORBS1 SOX2 SREBF2 SUCO SUMF2 SYNM TAB3 TAC1 TACR1 TGFB1 TLR4 TLR5 TOX TPI1
TRMO TSC22D3 TXNRD1 UGDH VEGFA
